# Lhfpl4

Organism: Mus musculus
Source: miEAA, miRTarBase mature

microRNAs (27):
- mmu-miR-466n-3p
- mmu-miR-3065-5p
- mmu-miR-466m-3p
- mmu-miR-3098-5p
- mmu-miR-466d-3p
- mmu-miR-362-3p
- mmu-miR-204-5p
- mmu-miR-26a-5p
- mmu-miR-329-3p
- mmu-miR-297b-3p
- mmu-miR-343
- mmu-miR-3473c
- mmu-miR-467g
- mmu-miR-211-5p
- mmu-miR-1b-5p
- mmu-miR-466c-3p
- mmu-miR-466p-3p
- mmu-miR-466a-3p
- mmu-miR-466f-3p
- mmu-miR-1306-5p
- mmu-miR-466b-3p
- mmu-miR-384-3p
- mmu-miR-466e-3p
- mmu-miR-466o-3p
- mmu-miR-136-5p
- mmu-miR-34b-5p
- mmu-miR-466i-3p
